Organism: Homo sapiens
Source: Harmonizome dataset PFOCR Pathway Figure Associations 2023
Set type: pathway

Genes (10):
- RHOA (ras homolog family member A)
- SRC (SRC proto-oncogene, non-receptor tyrosine kinase)
- LIMK1 (LIM domain kinase 1)
- ROCK1 (Rho associated coiled-coil containing protein kinase 1)
- F11 (coagulation factor XI)
- CDC42 (cell division cycle 42)
- ROCK2 (Rho associated coiled-coil containing protein kinase 2)
- RAC1 (Rac family small GTPase 1)
- CDH1 (cadherin 1)
- LIMK2 (LIM domain kinase 2)

Gene list: PMC3229036__F2
Subversion of the actin cytoskeleton during viral infection (Pathway Figure Optical Character Recognition, )
Study: PMC3229036
Link: https://pfocr.wikipathways.org/figures/PMC3229036__F2.html
